Organism: Homo sapiens
Source: Gene Ontology annotations
Aspect: biological process
Evidence codes: IEA electronic annotation

Genes annotated directly (1):
- TNFAIP3 (TNF alpha induced protein 3): involved in, IEA

GO term: negative regulation of nucleotide-binding oligomerization domain containing 1 signaling pathway
Any process that stops, prevents, or reduces the frequency, rate, or extent of the nucleotide-binding oligomerization domain containing 1 (NOD1) pathway.
Identifier: GO:0070429
Synonyms: negative regulation of NOD1 signaling pathway; negative regulation of nucleotide-binding oligomerization domain containing 1 signalling pathway
Parent terms: is a negative regulation of nucleotide-binding domain, leucine rich repeat containing receptor signaling pathway; is a regulation of nucleotide-binding oligomerization domain containing 1 signaling pathway
Regulates: negatively regulates nucleotide-binding oligomerization domain containing 1 signaling pathway
